Organism: Homo sapiens
Source: Harmonizome dataset GeneRIF Biological Term Annotations
Set type: biological term
Association: gene-biological term associations from literature-supported statements describing functions of genes
Measurement: association by literature curation

Genes (203):
A2M ABCB1 ACVR1 ADH1B ADH1C ADH4 ADH7 AGER AHR ALDH1A1 ALDH2 ALS2 ANXA2 ANXA3 APOA1 AR ATG16L1 ATL1 AURKA B2M BAX BCL2 BPIFA1 BRCA1 BSCL2
CALML3 CALML5 CALR CASP3 CAV1 CBS CCK CCR5 CD14 CD1A CD34 CD44 CDH1 CDH17 CDKN2A CDX2 CFLAR CFTR CKM CLDN1 CLDN3 CLDN4 CLDN7 CP CRHR1
CRP CTNNB1 CX3CR1 CXCL13 CXCL8 CXCR5 CYGB CYP2C19 CYP2E1 CYSLTR2 DEFB1 DHX58 DKK3 DLX6 DRD2 DTD1 EGFR EMP1 ERBB2 ERBB3 EZH2 F5 FADD FGFR1 FGFR2
FGFR3 FLG FMR1 FPR2 GHRL GNB3 GPT GRIN1 GSDMA GSDMB GSDMC GSDMD GSTM1 GSTP1 GSTT1 HBA1 HELQ HIF1A HMGB1 HMMR HMOX1 HTR1A HTR2A IFIH1 IGF1
IGFBP3 IGFBP5 IL17A IL1B IL20 IL6 IRGM ITGAM ITGB2 ITGB3 ITLN1 KISS1 KLK13 KRAS KRT19 KRT31 LEP LEPR LIFR LOX MBL2 MDM2 MECP2 MKI67 MMP3
MMP9 MSH2 MSX1 MTHFR MTR NFKB1 NOS2 NPY NQO1 NRG1 NUMA1 NUTM1 OCLN OPN1SW OXTR PAK1 PARVB PAX8 PIGR PITX1 PLA2G2A PLA2G2F PLCE1 PNPLA6 PPP1R1B
PTGS2 RAC1 RB1 REEP1 RIGI RNASE3 ROCK1 RUNX2 RYR1 S100A4 SATB1 SERPINB5 SLC15A1 SLC15A2 SLC39A4 SLC7A5 SMAD4 SNAI1 SOD1 SOX2 SOX9 SPINK1 SPP1 SULT1A1 TAC1
TARBP2 TAS2R38 TBX3 TCF7 TFAP2A TGFA TGFB1 TGM3 THAP1 TLR2 TLR3 TLR4 TLR6 TLR7 TLR9 TNF TP53 TP63 TRPV1 TRPV6 TSC22D3 VASH1 VCP VEGFA VIM
WNT7A WWOX YY1

Gene list: upper
